Set: plk4
Species: Homo sapiens
Database: Harmonizome dataset GeneRIF Biological Term Annotations
Description: polo-like kinase 4. This gene encodes a member of the polo family of serine/threonine protein kinases. The protein localizes to centrioles, complex microtubule-based structures found in centrosomes, and regulates centriole duplication during the cell cycle. Three alternatively spliced transcript variants that encode different protein isoforms have been found for this gene. [provided by RefSeq, Jun 2010] (NCBI Entrez Gene Database, 10733)
Set type: biological term
Association: gene-biological term associations from literature-supported statements describing functions of genes
Measurement: association by literature curation

Genes (17):
- AURKA (aurora kinase A)
- BTRC (beta-transducin repeat containing E3 ubiquitin protein ligase)
- CDK11B (cyclin dependent kinase 11B)
- CEP152 (centrosomal protein 152)
- CEP192 (centrosomal protein 192)
- CHEK2 (checkpoint kinase 2)
- CPAP (centrosome assembly and centriole elongation protein)
- CUL1 (cullin 1)
- NEK2 (NIMA related kinase 2)
- NEK7 (NIMA related kinase 7)
- NFKB2 (nuclear factor kappa B subunit 2)
- PIP5K1C (phosphatidylinositol-4-phosphate 5-kinase type 1 gamma)
- PLK2 (polo like kinase 2)
- PLK4 (polo like kinase 4)
- SASS6 (SAS-6 centriolar assembly protein)
- STIL (STIL centriolar assembly protein)
- TUBGCP6 (tubulin gamma complex component 6)
